Organism: Homo sapiens
Source: Probes & Drugs

Targets (6):
- DNAB: biochemical pActivity 5.64
- KDM4E (lysine demethylase 4E): biochemical pActivity 4.5
- LMNA (lamin A/C): biochemical pActivity 5.5
- MAPT (microtubule associated protein tau): biochemical pActivity 4.65
- RAD51 (RAD51 recombinase): biochemical pActivity 4.96
- RORC (RAR related orphan receptor C): biochemical pActivity 4.95

Compound: PD228139
